# liver development

Organism: Homo sapiens
Source: Gene Ontology annotations
Aspect: biological process
Evidence codes: IBA biological aspect of ancestor; IEA electronic annotation; IEP expression pattern; ISS sequence or structural similarity; NAS non-traceable author statement; TAS traceable author statement

The process whose specific outcome is the progression of the liver over time, from its formation to the mature structure. The liver is an exocrine gland which secretes bile and functions in metabolism of protein and carbohydrate and fat, synthesizes substances involved in the clotting of the blood, synthesizes vitamin A, detoxifies poisonous substances, stores glycogen, and breaks down worn-out erythrocytes.

Genes annotated directly (10):
- ARID5B (AT-rich interaction domain 5B): involved in, TAS PMID:21532585
- CDK5RAP3 (CDK5 regulatory subunit associated protein 3): involved in, ISS; IEA
- CITED2 (Cbp/p300 interacting transactivator with ED-rich tail 2): involved in, ISS; IEA
- COBL (cordon-bleu WH2 repeat protein): involved in, ISS; IEA
- NKX2-8 (NK2 homeobox 8): involved in, NAS PMID:9446603
- PCSK9 (proprotein convertase subtilisin/kexin type 9): involved in, IEA; ISS PMID:12552133
- PHF2 (PHD finger protein 2): involved in, TAS PMID:21532585
- PKD2 (polycystin 2, transient receptor potential cation channel): involved in, IEP PMID:11891195; IEA
- PROX1 (prospero homeobox 1): involved in, IEP PMID:11789987; IEA
- WNT4 (Wnt family member 4): involved in, IEP PMID:15312687

Genes annotated directly: involved in, IBA (12):
- GFER (growth factor, augmenter of liver regeneration)
- MET (MET proto-oncogene, receptor tyrosine kinase)
- PRKCSH (PRKCSH beta subunit of glucosidase II)
- UGT1A1 (UDP glucuronosyltransferase family 1 member A1)
- UGT1A10 (UDP glucuronosyltransferase family 1 member A10)
- UGT1A3 (UDP glucuronosyltransferase family 1 member A3)
- UGT1A4 (UDP glucuronosyltransferase family 1 member A4)
- UGT1A5 (UDP glucuronosyltransferase family 1 member A5)
- UGT1A6 (UDP glucuronosyltransferase family 1 member A6)
- UGT1A7 (UDP glucuronosyltransferase family 1 member A7)
- UGT1A8 (UDP glucuronosyltransferase family 1 member A8)
- UGT1A9 (UDP glucuronosyltransferase family 1 member A9)

Genes annotated directly: involved in, IEA (26):
GSTK1, DBP, SRSF5, RARA, CAD, ATF2, HMGCS2, ALDH1A2, KRAS, CCND1, HNF1B, RELA, UPB1, HNF1A, IGF2R, SRD5A1, OTC, BAAT, ASS1, CPS1, MPST, CEBPB, CYP1A1, DUT, HNRNPD,
ACAT1

Genes annotated directly: involved in, ISS (6):
- CEBPA (CCAAT enhancer binding protein alpha)
- CEBPG (CCAAT enhancer binding protein gamma)
- LSR (lipolysis stimulated lipoprotein receptor)
- NF1 (neurofibromin 1)
- TGFBR3 (transforming growth factor beta receptor 3)
- XBP1 (X-box binding protein 1)

Further genes annotated to more specific terms (36):
- FOXH1 (forkhead box H1)
- RAP1A (RAP1A, member of RAS oncogene family)
- E2F7 (E2F transcription factor 7)
- PCK1 (phosphoenolpyruvate carboxykinase 1)
- SERPINA10 (serpin family A member 10)
- IHH (Indian hedgehog signaling molecule)
- CCDC39 (coiled-coil domain 39 molecular ruler complex subunit)
- TNF (tumor necrosis factor)
- TAT (tyrosine aminotransferase)
- TGFB1 (transforming growth factor beta 1)
- ZIC3 (Zic family zinc finger 3)
- GUCD1 (guanylyl cyclase domain containing 1)
- DNAAF1 (dynein axonemal assembly factor 1)
- VTN (vitronectin)
- CLDN1 (claudin 1)
- PCNA (proliferating cell nuclear antigen)
- E2F8 (E2F transcription factor 8)
- IL6 (interleukin 6)
- AURKA (aurora kinase A)
- CSNK2A2 (casein kinase 2 alpha 2)
- PCK2 (phosphoenolpyruvate carboxykinase 2, mitochondrial)
- NPHP3 (nephrocystin 3)
- SLC7A5 (solute carrier family 7 member 5)
- PRMT5 (protein arginine methyltransferase 5)
- PTCH1 (patched 1)
- PROX2 (prospero homeobox 2)
- CCDC40 (coiled-coil domain 40 molecular ruler complex subunit)
- FLT3 (fms related receptor tyrosine kinase 3)
- SLC22A4 (solute carrier family 22 member 4)
- IL10 (interleukin 10)
- CPT1A (carnitine palmitoyltransferase 1A)
- ITGA2 (integrin subunit alpha 2)
- UCP2 (uncoupling protein 2)
- GLI1 (GLI family zinc finger 1)
- CA3 (carbonic anhydrase 3)
- PNPT1 (polyribonucleotide nucleotidyltransferase 1)

Identifier: GO:0001889
Parent terms: is a gland development; part of hepaticobiliary system development
Child terms with annotated genes: hepatocyte differentiation (10); determination of liver left/right asymmetry (6); liver regeneration (26)
